Cell type: Neuroblasts, Planaria
Species: Planaria
Database: singleCellBase
Subtypes: Epidermal lineage; Novel lineage; Muscle lineage; Gastrovascular lineage; Pharyngeal lineage; Protonephridia lineage; Neuronal lineage
Papers: Prospectively Isolated Tetraspanin + Neoblasts Are Adult Pluripotent Stem Cells Underlying Planaria Regeneration
Tissue: Planaria

Markers, PMID 29906446 (7):
EGR-1, PIWI-1, SMED-P53, SOXP-3, TCF15, TSPAN-1, ZFP-1

Markers, PMID 29906446 (5):
SOXP-1, TSPAN-2, TGS-1, PKS-1, PIWI-1

Markers, PMID 29906446 (4):
TSPAN-3, PIWI-1, SYCP-1, SPSB

Markers, PMID 29906446 (3):
PIWI-1, TSPAN-4, X1.A5.1

Markers, PMID 29906446 (8):
Aminoacylase-1, D-directed R polymerase subunit, GATA456, HNF4, NK2 transcription factor related 2a, PIWI-1, TSPAN-5, Venom allergen val protein

Markers, PMID 29906446 (4):
PIWI-1, SMAD7, SMED6, TSPAN-6

Markers, PMID 29906446 (6):
PIWI-1, SMED6, SMAD7, Ptk7, TSPAN-7, Forkhead box A-1

Markers, PMID 29906446 (4):
LIM PIWI-1 SH3 TSPAN-8

Markers, PMID 29906446 (2):
PIWI-1, TSPAN-9

Markers, PMID 29906446 (2):
PIWI-1, TSPAN-10

Markers, PMID 29906446 (2):
PIWI-1, TSPAN-11
